Organism: Homo sapiens
Source: Harmonizome dataset GeneRIF Biological Term Annotations
Set type: biological term
Association: gene-biological term associations from literature-supported statements describing functions of genes
Measurement: association by literature curation

Genes (31):
AMH, AR, CALB1, CD46, CXCL1, CXCL2, CYP19A1, CYP24A1, CYP27B1, DKK1, FGF23, HR, IL10, IL1A, KCNH1, KL, KLK3, PRL, PTH, S100G, SERPINE1, SRD5A1, STAT1, SULT2B1, TNF,
TNFRSF11B, TNFSF11, TP53, UGT2B15, UGT2B17, VDR

Set: calcitriol
A hydroxycalciol that is calcidiol in which the pro-S hydrogen of calcidiol is replaced by a hydroxy group. It is the active form of vitamin D3, produced fom calciol via hydoxylation in the liver to form calcidiol, which is subsequently oxidised in the kidney to give calcitriol. (Chemical Entities of Biological Interest Ontology, CHEBI_17823)
